Organism: Homo sapiens
Source: Enrichr library DSigDB
Set type: genes related to a drug: targets, kinase assay hits, perturbation signatures and literature links
Resource: http://tanlab.ucdenver.edu/DSigDB/DSigDBv1.0/

Genes (15):
HBB STK33 CYP2C19 JAK2 ATAD5 TNFRSF10B NFE2L2 ABCB1 AHR CYP2C9 CYP3A4 IDH1 CYP1A2 CYP2D6 IMPDH1

Gene list: azathioprine TTD 00002239
